Organism: Caenorhabditis elegans
Source: WormEnrichr library Coexpression Predicted GO Biological Process 2018
Set type: genes predicted for the term from their co-expression with genes already linked to it

Genes (189):
unc-70, syd-1, mec-1, egl-15, jun-1, saeg-1, atgp-1, gcy-22, ckr-2, lgc-39, ncr-1, lgc-4, mapk-15, jph-1, gbb-1, sup-37, F43B10.1, dys-1, clip-1, unc-2, kin-29, snt-4, che-3, cdk-14, ZC190.4,
sbt-1, pde-1, unc-53, mef-2, unc-16, unc-77, kpc-1, qui-1, B0198.3, dop-2, vhp-1, kin-36, daf-7, jac-1, gar-2, unc-83, dep-1, cdka-1, mrp-1, cfi-1, exc-7, aex-3, sad-1, mec-18, mca-3,
mgl-2, frm-3, F54D1.6, madd-4, svh-5, abts-3, unc-68, gsa-1, unc-79, soc-2, egl-44, unc-44, jnk-1, unc-41, dre-1, egl-19, unc-80, slo-1, gpa-7, gpcp-1, ceh-18, gap-1, unc-104, lin-14, bug-1,
tax-6, plx-2, shn-1, dlk-1, kcc-2, unc-49, npr-28, unc-103, acy-1, rbf-1, ace-2, trk-1, ida-1, madd-2, apa-2, plc-1, tag-180, fbxl-1, olrn-1, tub-2, daf-5, mlk-1, unc-43, rig-6, egl-8,
unc-9, unc-14, pde-4, rpm-1, uig-1, camt-1, lad-2, nlg-1, unc-13, dyc-1, gar-3, ncx-4, sma-9, cpna-5, sem-4, nhr-3, marc-5, egl-30, unc-7, ift-139, scd-2, par-1, ckk-1, gcy-8, unc-10,
cmk-1, zfh-2, kin-1, kin-2, rbc-1, unc-31, F10E7.9, tpa-1, cccp-1, gid-2, unc-58, daf-4, slo-2, syg-1, dop-5, unc-18, cca-1, unc-36, gbb-2, hlb-1, ptp-3, che-12, hif-1, tyra-3, lin-59,
lin-18, dyn-1, ptl-1, nca-2, unc-82, sol-1, cab-1, aat-5, osm-1, lgc-50, F21D12.3, ist-1, egl-2, klc-2, egl-10, nlp-14, let-756, gcy-32, pdfr-1, zoo-1, ccb-1, dgk-1, tom-1, glr-1, tmc-1,
nep-2, rrc-1, deb-1, unc-73, lin-2, pry-1, exc-5, unc-64, hda-4, pde-6, acy-3, hlh-30, bar-1, cha-1

Gene list: dauer entry (GO:0043053)
